Multiple lentigines
Homo sapiens, Enrichr library DisGeNET

Set type: genes associated with a disease
Resource: https://www.disgenet.org

Genes (11):
- BRAF (B-Raf proto-oncogene, serine/threonine kinase)
- KITLG (KIT ligand)
- KRAS (KRas proto-oncogene, GTPase)
- MAP2K1 (mitogen-activated protein kinase kinase 1)
- MAP2K2 (mitogen-activated protein kinase kinase 2)
- MITF (melanocyte inducing transcription factor)
- PRKAR1A (protein kinase cAMP-dependent type I regulatory subunit alpha)
- PTPN11 (protein tyrosine phosphatase non-receptor type 11)
- RAF1 (Raf-1 proto-oncogene, serine/threonine kinase)
- STK11 (serine/threonine kinase 11)
- TYR (tyrosinase)
